Organism: Homo sapiens
Source: Enrichr library Virus-Host PPI P-HIPSTer 2020
Set type: human proteins that interact, or are predicted to interact, with a virus or viral protein
Resource: http://phipster.org/

Genes (12):
- ARHGEF4 (Rho guanine nucleotide exchange factor 4)
- GRB2 (growth factor receptor bound protein 2)
- SFN (stratifin)
- SRC (SRC proto-oncogene, non-receptor tyrosine kinase)
- STAT1 (signal transducer and activator of transcription 1)
- STAT3 (signal transducer and activator of transcription 3)
- YWHAB (tyrosine 3-monooxygenase/tryptophan 5-monooxygenase activation protein beta)
- YWHAE (tyrosine 3-monooxygenase/tryptophan 5-monooxygenase activation protein epsilon)
- YWHAG (tyrosine 3-monooxygenase/tryptophan 5-monooxygenase activation protein gamma)
- YWHAH (tyrosine 3-monooxygenase/tryptophan 5-monooxygenase activation protein eta)
- YWHAQ (tyrosine 3-monooxygenase/tryptophan 5-monooxygenase activation protein theta)
- YWHAZ (tyrosine 3-monooxygenase/tryptophan 5-monooxygenase activation protein zeta)

Gene set: Human rhinovirus A22 2A
